# ZNF222 human tf ARCHS4 coexpression

Organism: Homo sapiens
Source: Enrichr library ARCHS4 TFs Coexp
Set type: genes whose expression correlates most with the named gene across public RNA-seq samples
Resource: http://amp.pharm.mssm.edu/archs4

Genes (299):
ATF7 SLC4A7 ACTG1P14 EDC3 AC125634.1 COQ5 CKAP5 INSL6 CSGALNACT2 CREBL2 PLA2R1 ACTR10 RP11-113D6.10 YPEL4 INKA1 FCF1P2 METTL17 TIGAR ZFHX4 SPMIP3 SNX18P3 APBB3 CCDC174 CYB561A3 SPINK13
ZNF254 MFSD1P1 RO60 SLC30A4 PNRC2 GTF2B SNRPGP10 ST13P2 INTS4P1 ZSCAN32 MTND4P11 RP11-12M9.3 RPL6P7 SCHIP1 FBXO16 WNK3 LL22NC03-80A10.6 MMADHC SERF1B WDR64 KRT8P43 LNX1 ZNF701 AC010900.2 RP5-1056L3.3
ZFTRAF1 BCHE RAB1A CRK COG4 MARCKS UTP14A ZNF252P RAB18 TMEM8B PLAGL1 C9orf72 GSTA4 TRIQK FLAD1 STMN1 PSMG2 METTL1 PSMC1P1 RP11-423H2.1 FAM32BP ZNF460 PEX2 TFB2M PEX3
SGCG RP11-90H3.1 LLNLR-285B5.1 PELI2 PCDHB17P IKZF5 TUT1 GOSR2 RPL12P29 LIPM SIGLEC8 NAT9 MRPS22 SLC25A14 ZNF446 ZNF286B PLBD1 ZSCAN29 SOX11 TTC21B MMS19 NUP133 HNRNPA1P18 CNBD2 RP11-321A17.3
FXYD6 ST13P20 NHSL1 CTB-167G5.7 CNTLN RP11-613M10.9 ZFP62 FGF10 C2orf80 LAMTOR3 AGO4 IFT74 USP40 ZNF426 ZSWIM2 TADA1 SCAF8 AC016700.4 ZCRB1 ZFP37 CSRP2 SYF2 LRRN1 RPL7L1P3 TAFA3
TMEM39B MARCHF6 GNL3LP1 THSD1 ZNF623 DNAJA1 TMEM170A BNIP2 CYP2AB1P MTG2 RP5-867C24.1 MTMR7 RP11-138C24.2 RP11-632K20.6 NPBWR1 FAM227A RP11-574K11.27 PDHX POLR2MP1 ZNF530 EIF5AP2 NT5C3B TMEM198 SMAD9 CLK3P2
TIAM2 LRRC49 ST8SIA2 CLASP2 VAMP4 UNC5C KLHDC8A TIA1 PTP4A1 EXOC7 RP11-460N11.2 LRRC37B ARK2N POLR3F ST13P10 THOC3 TMEM105 DPYSL2 DNAJC19P9 COL15A1 ZNF565 TVP23B CNBD1 SULT1C5P NXPH1
RP3-454G6.2 ADPRS USP9YP21 PFN4 EIF1B ESCO2 RP11-420K14.6 RBM28 CHMP5 TSC22D1 CTD-2012J19.2 RAB40B MAD2L1BP PCDHGB9P ZNF574 DAAM1 SOX4 TRAPPC13 RPSAP43 USP32P2 RP11-30L15.4 KLF14 OSR2 MED10 NID1
SLC25A51 SERTAD3 RNF2 GS1-124K5.2 CIBAR1P2 TBC1D19 RP5-1052I5.2 SELENOT FKBP7 RP11-126D17.1 SLC32A1 ZNF355P TCF25 MTPAP CACNA2D2 DPF1 METTL22 CRB1 MACIR REV1 EIF1 KRT8P13 OR2AK2 NAP1L4 GPHA2
TMEM260 SOS1 CCDC62 FGD4 MSH5-SAPCD1 RNF8 RP11-635N19.2 SGF29 SPOP BCAS2 CTB-20D2.1 NCSTN JTBP1 CCDC144BP PRPSAP2 PAK3 SBF1P1 DBF4B RAB2B DCN VWCE CIMIP5 ZNF221 AP000687.1 STAG1
PANO1 ARK2C MAGEL2 AC112198.1 ZNF527 NEMP2 EGFLAM MAGI3 SYNJ1 TNKS ABCA6 IAH1 ZNF26 TBC1D4 L3HYPDH DNAJC28 TSG101 SLC71A1 STK33P1 UQCC1 ZNF714 AC073109.2 OSER1 RP11-420J11.1 RNF112
SAPCD1 ZC2HC1A GNS WDR25 GALNTL5 CHORDC1 PGAM1P7 ST6GALNAC4P1 RP11-392E22.5 ZFP64 RP11-552F3.12 CNTNAP3P2 RP11-586K12.13 PFN2 IGLV4-60 TBK1 LPAL2 BEX4 CTD-2339M3.1 DELE1 AP3M1 RAI2 IFT70B AC004953.1
